Organism: Mus musculus
Source: DIANA-TarBase v9

Targets supported by HITS-CLIP (489):
Xiap Asxl1 Gna13 Adpgk Dctn6 Vapb Ccnc Zmym2 Pxdn Tax1bp1 Heatr3 Myadm Rnf149 Ndst1 Agps Mcm5 Rest Ddb1 Tmem63b Arfgap3 Ncam1 Megf10 Lims1 Ppp1r9b Samtor
Tbcel Chp1 Txn2 Fryl Atp10a Ppfibp1 Atp13a3 Tmem64 Dusp18 Cdc73 Ltbp1 Flnb Zbtb14 Usp34 Nkrf Kcmf1 Map2k7 Golt1b Chmp3 Phf21a Ap1m1 Bmi1 Rb1 Aff1 Usp24
Irf2bp2 Macf1 Prdx1 Nucks1 Pam Spen Actr2 Kdm7a Caprin1 Stau1 Chd7 Klhl24 Eif3m Wnt9a Serpinh1 Calu Nmt1 Chmp4b Bmpr2 Epg5 Atp5mc3 Plppr2 Nid2 Ccn4 Foxo1
Cln3 Elk4 Fam53c Ahnak Srsf11 Rnf7 Atp5f1c Cmas Atxn7 Pim3 Rabl6 Xpot Ppp1r14c Cert1 Rapgef1 Kdm5a Mon2 Rnf31 Ston1 Shisa5 Gnas Nfib Pdlim3 Bub3 Ubn2
Brwd3 Ergic3 Eno3 Tor1aip2 Rcn2 Ccdc71l Ankfy1 Zmat3 Atp6ap1 Epb41l3 Rps6kc1 Nlk Phip Tead1 Stc2 Mtcl1 Nup50 Arl8a Ralgapa1 Ppp1r10 Ptpn9 Itga6 Eif4g1 Ly6e Trip11
Adam8 Ino80d Psme4 Pip5k1c Pdk1 Pip4p2 Zfr Abtb1 Dnajb14 Smg1 Clstn1 Rmnd5a Cluh Ibtk Fbln2 Cltc Setd5 Luzp1 Dync1h1 Med14 Kmt2b Hspa5 Sephs2 Trim25 Cpeb4
Lrrfip2 Met Gls Sephs1 Kdm5c Trio Nprl3 Ipo5 Senp6 Dmxl2 Nceh1 Lbr Gys1 Tgfb1i1 Chd2 Foxp1 Soat1 Lrp1 Ccny Mdn1 Osbpl8 Slc4a7 Atg2b Cdc37 Map1a
Herc2 Nsd1 Sik1 Zdhhc21 Slc12a9 Luc7l3 Vcpip1 Dpp8 Tnrc18 Cldnd1 Dzip3 Fasn Ucp2 Mybph Nek7 Cadm1 Myog Tardbp Fbxw7 Gja1 Dynll2 Pias1 Zbtb1 Snx27 Zbtb11
Ubap2l Bahcc1 Phka1 Ythdf3 Musk Hace1 Smarcd1 Utp14b Arih1 Nrp2 Wdr46 Pds5b Dcaf12 Marchf8 Irf2bpl Tab3 Bach1 Cyth1 Commd6 Utp20 Rc3h2 Eif3c Rad54l2 Foxo3 Dusp6
Kif5b Ehbp1l1 Pcm1 Ctnnd1 Cpsf2 Lars2 Trim8 Ptar1 Med13l Adnp2 Hapstr1 Dst Psma5 Nfat5 Ccdc28a Myo5a Mprip Alkbh1 Msl1 Map3k8 Sema7a Nipbl Ptbp3 Vps26c Rtf1
Supt16 Vps13d P4hb Arl6ip1 Ell2 Wwp1 Snx19 Mtdh Gsk3b Scaf8 Stag1 Nucleolin Frs2 Rnf38 Arsj Slc25a37 Eya1 Zbtb37 Uhrf2 Csnk1g3 Txnip Exoc4 Ostm1 Notch2 Arhgap11a
Wnk1 Cbl Rab8b Sec24c Gorasp2 Ago2 Zdhhc5 Ipo9 Zbtb6 Gigyf1 Igf1 Zbtb10 Cdc42 Notch3 Kpnb1 Hrc Atxn1 Dhx30 Smad2 Dnase2a Adcy7 Srsf9 Fam120b Atp2b1 Cacna2d1
Fundc2 Cmtm6 C1qtnf3 Eif4ebp2 Tnrc6b Zfp827 Rap1b Ppt1 Tbc1d2b Gnao1 Tcf20 Fam20a Cbll1 Usp48 Atp2a2 Camta2 Mtor Mbnl1 Nup205 Tmem170b Psap Efnb2 Mydgf Gid4 Bin1
Mrpl10 Cdk17 Fermt2 Ttn Bicd2 Ddx3x Ints7 Daam1 Pcnx1 Sh2b1 Stag2 Adipor1 Plxnd1 Snx2 Pcbp2 Cpeb2 Bcar1 Efr3a Ehbp1 Ddi2 Noct Plekha3 Sugt1 Jak1 Bag4
Llgl1 Zfp655 Eri3 Atosa Gigyf2 G3bp1 Kmt2d Pakap Bace1 Tpp2 Cnbp Ran Zfp326 Dgke Itga5 Pcbp1 Micu1 Zfp638 H3f3b Ormdl3 Cnot6l Nt5c2 Shc1 Wapl Tbc1d20
Capzb Fzd5 Fbxo33 Mier3 Nsd3 Tcf4 Ubr2 Asap1 Gnpat Ppp2ca Slc2a1 Ubr4 Ctsc Edc3 Ezh1 Dnm1 Mef2c Arfgef1 Zfp462 Rgma Setd1b Trim72 Nufip2 Rtf2 Zbtb7b
Hmgcr Map4k5 Ergic1 Qars1 Tmeff1 Mapkapk2 Tceal8 Klc1 App Gatad2b Ncbp1 Ssh1 Ythdf2 Ash1l Lats1 Frmd6 Samd8 Lgmn Rbm33 Znfx1 Eps15 Zfhx4 Xpo7 Wipf2 Fos
Flna Ptpn12 Pbrm1 Rab2a Kdm3a Ubr1 Cic Ark2n Jmjd1c Hoxc10 Myo10 Smad4 Herc1 Bcorl1 Wsb1 Tm9sf3 Vps13c Atp11a Noazfp Sbds Slc35a1 Hmga2 Cul1 Rnf185 Grb2
Slc40a1 Agap1 Mycbp2 Eef1a1 Slc8a1 Pafah1b2 Vezf1 Dhx15 Septin5 Csnk2a1 Nfic Igsf3 Dlst Cdc34 Arhgap35 Tmem161b Cand1 Prkacb Anxa5 Plekhf2 Dmtf1 Ubn1 Trappc6b Kif21b Cpne8
Ncoa3 Alas1 Larp4b Thbs1 Adnp Sesn3 Spred2 Bltp2 Fkbp15 Prkaa1 Ccdc80 Wbp1l Naa15 Prpf4b

microRNA: mmu-miR-362-3p
